Aff4 (AF4/FMR2 family, member 4)
Mus musculus, RegNetwork

Targets (3):
- Cdk9 (cyclin dependent kinase 9)
- Ghrl (ghrelin)
- Siah1a (siah E3 ubiquitin protein ligase 1A)
